Phenotype: anterior lateral line
Species: Danio rerio
Database: ZFIN single-gene phenotypes, by affected structure or process
Description: The anterior lateral line consists of small sensory patches (neuromasts) located superficially on the skin or just under the skin in fluid-filled canals on the head of all fishes and most amphibians. The anterior lateral line develops from cranial ectodermal placodes situated between the eye and ear.
Identifier: ZFA:0001470
Synonyms: anterior lateral lines
Parent terms: is a anatomical entity; is a lateral line; part of anterior lateral line system
Child terms with annotated genes: mandibular lateral line (1); middle lateral line (2); occipital lateral line (2); opercular lateral line (4); otic lateral line (2); infraorbital lateral line (1); anterior lateral line neuromast (14)
Aspect: zebrafish anatomy

Genes whose perturbation gives this phenotype (4):
- s1pr2 (sphingosine-1-phosphate receptor 2): (neuromast hair cell decreased amount) WT + MO1-s1pr2 ZDB-PUB-131122-15
- slc26a2 (solute carrier family 26 member 2): (neuromast hair cell apoptotic) AB + MO1-slc26a2 + MO4-tp53 ZDB-PUB-150917-4; (neuromast hair cell apoptotic) AB + MO1-slc26a2 ZDB-PUB-150917-4
- gle1 (GLE1 RNA export mediator): (myelinating Schwann cell absent) gle1<hi4161aTg/hi4161aTg> (TL) ZDB-PUB-160228-2
- lman2la (lectin, mannose binding 2 like a): (neuromast hair cell decreased amount) lman2la<hi472Tg/hi472Tg> (AB) ZDB-PUB-080826-28

Further genes annotated to more specific terms (19):
- gria2a (glutamate ionotropic receptor AMPA type subunit 2a)
- anos1a (anosmin 1a)
- adarb1a (adenosine deaminase RNA specific B1a)
- edn1 (endothelin 1)
- ngfrb (nerve growth factor receptor b)
- rer1 (retention in endoplasmic reticulum sorting receptor 1)
- cav1 (caveolin 1)
- clrn1 (clarin 1)
- tmc2b (transmembrane channel-like 2b)
- eya1 (EYA transcriptional coactivator and phosphatase 1)
- atp6v1h (ATPase H+ transporting V1 subunit H)
- abhd12 (abhydrolase domain containing 12, lysophospholipase)
- greb1l (GREB1 like retinoic acid receptor coactivator)
- tnfrsf19 (tumor necrosis factor receptor superfamily, member 19)
- trmu (tRNA 5-methylaminomethyl-2-thiouridylate methyltransferase)
- rgs18 (regulator of G protein signaling 18)
- atp6v1f (ATPase H+ transporting V1 subunit F)
- wnt11 (wingless-type MMTV integration site family, member 11)
- neurog1 (neurogenin 1)
